Kleefstra syndrome 2
Mus musculus, Alliance of Genome Resources disease annotations

A Kleefstra syndrome that is characterized by delayed psychomotor development, variable intellectual disability, and mild dysmorphic features and has material basis in heterozygous mutation in the KMT2C gene on chromosome 7q36.

Identifier: DOID:0080598
Synonyms: KLEFS2; KMT2C-RELATED CONDITION; KMT2C-RELATED DISORDERS; KMT2C-RELATED NDD
Parent terms: is a autosomal dominant disease; is a Kleefstra syndrome; is a Musculoskeletal Abnormalities
Evidence codes: IEA electronic annotation

Associated genes (2):
- Kmt2d (lysine (K)-specific methyltransferase 2D): implicated via orthology, IEA based on trr (Dme)
- Kmt2c (lysine (K)-specific methyltransferase 2C): implicated via orthology, IEA based on KMT2C (Hsa)
